# FOXN1 (forkhead box N1)

Organism: Homo sapiens
Source: ChEA3 tissue library, osteoblast
Content: genes co-expressed with the factor in samples of this tissue

Co-expressed genes (300):
CT45A5 AQP2 DDX39AP1 IGLL5 RUFY4 ACTRT1 OTOG PTK6 KRTAP12-2 MSRB1P1 SRMP1 ACTRT2 GUSBP10 RP11-388M20.7 CT476828.21 CT476828.5 CST9L FXYD6P1 KRT18P67 RP11-296L22.7 CCL14 OR56A4 TCP11X2 MAGEB1 FOXN4
PGLYRP2 LL0XNC01-16G2.1 LA16C-60G3.7 AHCYP5 LPA GH1 AKAP8P1 SRCIN1 LRRK1 CKBP1 OR51C1 GABRP MUC16 FFAR3 OR10H2 PRR20A PRR20B PRR20D PRR20E SALL4P2 OR2Y1 RP11-536C10.14 RP11-223J15.2 MYH6 PRR20C
AC068042.1 FAM166AP5 IFNWP15 IGHV3-73 KLF3P2 KRTAP10-10 NANOGP2 NDUFB9P3 OR10H1 OR4L1 OR8A2P RP11-453O22.1 RP11-521P1.1 RP4-614C10.5 ZFYVE9P1 RP11-8P13.1 VCX3A TBC1D3P7 SGSM1 TRIM40 KRTAP19-2 RP11-185O21.1 RP11-96J19.4 RP11-983G14.5 SSX8P
IGHE UNC93A ZNF652P1 OR2Z1 RP11-22N12.2 CEACAM18 CDK5P1 IL9RP2 KRTAP10-1 OR51G1 ROCK1P1 PRR23B ZNF831 MUC3A AC092568.1 FAM32BP BSNDP4 IGLV4-3 LOXHD1 HMHB1 OR7E41P OR8B2 RP11-560A7.1 RP11-822E23.5 MTCYBP15
RP11-798K23.3 AC009474.1 AC009299.4 KIR2DL4 OR6K6 SYT17 MUC22 DYDC1 GFRA4 CNN2P3 KRTAP12-1 KLF18 ATP4A CUX2 AQP12B CH17-53B9.4 EPHA10 PPP1R26P4 DNAH9 NIFKP8 MUC6 AC079753.4 PGBP SCN4A RP1L1
RP11-321E2.2 CD3D USP17L11 USP17L22 SIGLEC20P ADAM20P3 KRT8P19 LCE2C OR7E25P VN2R3P MARK2P11 NOS2P1 RP11-451H23.2 CRYGB RP11-688D15.2 MC2R PCSK5 TAAR8 RP11-204E4.4 OTOP3 RP11-432M8.2 RP11-432M8.5 HM190170.1 KLK10 ADAD1
RP11-498E11.2 CTB-88F18.2 C2CD3 IQCF4P HSD17B13 NR1H4 UMOD TPSB2 GOLGA6L6 PNPLA1 AC105443.2 AC113618.2 AC134915.1 BMI1P1 CABP2 CH17-223I5.1 CT45A2 CT45A8 CTD-2343P13.1 ELL2P2 IGKV2-18 KRT8P30 KRTAP9-2 OBP2B OR10AK1P
OR2B4P OR2G1P OR3A4P OR4K16P OR7G2 OR9G3P PHOX2B POLR2LP1 RP11-183E24.1 RP11-19N8.6 RP11-419L9.1 RP11-5A11.1 RP11-75N20.2 RP4-800O15.3 RP6-29D12.2 SETP15 SPATA16 TRIM51EP UBQLN1P1 ZNF70P1 ABC7-481722F1.1 AC004006.2 AC005626.3 AC007568.1 AC010518.3
AC011233.2 AC011515.2 AC012497.2 AC068831.12 AC079776.6 AC092646.1 AC103563.7 AC104843.4 AC114755.2 AC144838.3 ACTR3BP3 ADAM6 AF003529.2 AF146191.8 AFM AL591704.9 AP000350.7 AP000351.4 AP000563.2 AP000641.1 AP000648.6 APOBEC1 ATP5MC1P1 ACNATP BNIP3P31
BTF3P15 C1QBPP1 C1QL1P1 CATSPER4 CEACAM4 CEACAMP3 CH507-236L23.4 CHEK2P3 CMB9-14B22.1 CNOT7P2 CTA-150C2.20 CTB-31C7.3 CTBP2P1 CTC-360J11.6 CTC-447K7.1 CTC-457E21.7 CTC-499B15.1 CTD-2014N11.2 CTD-2017D15.1 CTD-2151A2.3 CTD-2267G17.2 CTD-2355J17.2 CTHRC1P1 CUL4AP1 CYCSP44
DEFA4 DEFB121 DUX4L8 EIF5P2 ELK2AP ELL2P3 FABP3P2 FAM166AP7 FCF1P6 FGFR3P5 FOXR2 FTH1P14 FXYD6P2 GAPDHP26 GEMIN8P2 GP9 MAS1LP2 GS1-164F24.1 GS1-388B5.6 GS1-466O4.2 GS1-594A7.5 GU182353.1 GZMOP HBBP1 HIGD1AP10
HIGD1AP15 HINT2P1 H2BC1 H2BC2P HMGB1P15 HMGB1P32 HMGB3P19 HMGN2P21 HNRNPMP2 HOMER2P2 HSPA8P17 HSPE1P24 IFNL2 IGHEP1 IGHV1-24 IGHV3-13 IGHV3-20 IGHV3-33-2 IGHV3-36 IGHV3-53 IGHV3-71 IGHV4-4 IGHV4-61 IGHV7-27 IGHVII-1-1
